Organism: Homo sapiens
Source: Harmonizome dataset NURSA Protein-Protein Interactions
Set type: interacting protein
Association: protein-protein associations by co-occurrence of proteins in complexes recovered using IP-MS
Measurement: protein complex by immuno-precipitation followed by mass spectrometry

Genes (2):
- GTF2H4 (general transcription factor IIH subunit 4)
- PSPC1 (paraspeckle component 1)

Set: GTF2H3
general transcription factor IIH, polypeptide 3, 34kDa. This gene encodes a member of the TFB4 family. The encoded protein is a subunit of the core-TFIIH basal transcription factor and localizes to the nucleus. The encoded protein is involved in RNA transcription by RNA polymerase II and nucleotide excision repair and associates with the Cdk-activating kinase complex. Alternative splicing results in multiple transcript variants. A related pseudogene has been identified on chromosome 14. [provided by RefSeq, Dec 2012] (NCBI Entrez Gene Database, 2967)
Link: http://www.ncbi.nlm.nih.gov/gene/2967
